# pyrimidine nucleotide binding

Organism: Sus scrofa
Source: Gene Ontology annotations
Aspect: molecular function
Evidence codes: IEA electronic annotation

Binding to a pyrimidine nucleotide, a pyrimidine nucleoside esterified with (ortho)phosphate.

Genes annotated directly (1):
- NT5C (5', 3'-nucleotidase, cytosolic): enables, IEA

Further genes annotated to more specific terms (2):
- DCTPP1 (dCTP pyrophosphatase 1)
- MTPAP (mitochondrial poly(A) polymerase)

Identifier: GO:0019103
Parent terms: is a nucleotide binding
Child terms with annotated genes: pyrimidine deoxyribonucleotide binding (1); pyrimidine ribonucleotide binding (1)
